excretory pore
Caenorhabditis elegans, WormBase anatomy annotations

The outlet of the excretory sinus to the exterior environment through the cuticle, on the ventral side of the head, just behind the nerve ring.

Identifier: WBbt:0005778
Parent terms: is a extracellular component; part of excretory socket cell

Genes expressed here (24):
- grd-2 (Ground-like domain-containing protein): WBPaper00028754
- grl-19 (Ground-like domain-containing protein): WBPaper00028754
- wrt-10 (WaRThog (hedgehog-like family)): WBPaper00028754 | enriched, WBPaper00061340
- cuti-1 (Protein cuti-1): WBPaper00033062 | enriched, WBPaper00061340; WBPaper00065841
- ptr-4 (SSD domain-containing protein): WBPaper00062109 | enriched, WBPaper00061340; WBPaper00065841
- gmap-2 (GM2 Activator Protein family member): WBPaper00064675 | enriched, WBPaper00061340
- dex-1 (Dendrite extension defective protein 1): WBPaper00055692 | enriched, WBPaper00065841
- grd-6 (Ground-like domain-containing protein): WBPaper00028754 | enriched, WBPaper00065841
- daf-6 (SSD domain-containing protein): WBPaper00025237 | enriched, WBPaper00065841
- qua-1 (Protein qua-1): WBPaper00027129 | enriched, WBPaper00065841
- vha-12 (V-type proton ATPase subunit B 1): WBPaper00040818
- let-413 (PDZ domain-containing protein;Protein Scribble homolog let-413): WBPaper00004214
- lpr-3 (Lipocalin domain-containing protein): WBPaper00052963 | enriched, WBPaper00061340; WBPaper00065841
- cgt-1 (Ceramide glucosyltransferase 1): WBPaper00032934
- nhr-25 (Nuclear hormone receptor family member nhr-25): WBPaper00004124 | enriched, WBPaper00065841
- lpr-1 (Lipocalin domain-containing protein;Lipocln_cytosolic_FA-bd_dom domain-containing protein): WBPaper00032973; WBPaper00050556 | enriched, WBPaper00061340; WBPaper00065841
- glp-1 (glp-1/Notch intracellular domain): uncertain, WBPaper00038400
- nhx-3 (putative Na(+)/H(+) antiporter nhx-3): WBPaper00005421
- mua-3 (Transmembrane cell adhesion receptor mua-3): WBPaper00004799 | enriched, WBPaper00065841
- str-143 (Serpentine receptor class r-10): WBPaper00053510
- ddo-3 (D-aspartate oxidase 3): WBPaper00055548
- egg-6 (Leucine-rich repeat-containing protein egg-6): WBPaper00040698 | enriched, WBPaper00061340
- let-4 (Leucine-rich repeat-containing protein let-4): WBPaper00040698 | enriched, WBPaper00061340; WBPaper00065841
- str-148 (Serpentine receptor class r-10;Seven TM Receptor): WBPaper00053510

Genes expressed here: enriched, WBPaper00061340 (233):
acs-20, adt-2, aff-1, aqp-2, arrd-23, B0228.1, bath-26, best-13, bigr-1, bus-18, C01B10.9, C01C10.2, C01H6.8, C04A11.5, C04E12.5, C06C3.12, C06C3.9, C06E1.11, C06E1.7, C08F11.1, C10B5.3, C13A2.7, C18C4.7, C29E4.15, C34B2.11,
C34B2.9, C56G2.4, ceh-37, cfh-1, chpf-2, clc-5, clc-6, clc-7, clc-8, clec-1, cnc-9, col-118, col-141, col-149, col-153, col-42, col-75, col-98, cpt-6, ctdh-1, ctg-1, cutl-18, cutl-3, cyp-23A1, cyp-33E2,
D2023.3, D2092.8, dbd-6, degt-1, dep-1, dhs-2, dre-1, EGAP9.4, exc-1, exc-12, F01G10.9, F12E12.12, F20G2.3, F21G4.1, F28H7.8, F29G9.7, F30A10.12, F32A5.4, F32B4.8, F36D3.5, F38H4.3, F40H3.3, F46C3.6, F46H5.3, F47H4.2,
F49C12.6, F54D12.9, F55C9.14, F55F8.8, F56H11.2, F59B10.5, fbxb-101, fbxb-16, fbxb-56, fbxb-92, fbxb-93, fbxb-95, fbxb-96, fbxo-11.2, fcmt-1, fezf-1, fkb-7, fmo-4, gap-2, glct-6, gldi-7, glna-1, gpa-9, grl-2, gtnt-48,
hhat-2, hsp-43, idh-1, idpp-3, ifa-4, ilys-5, inx-12, inx-13, irld-13, irx-1, K01A6.6, K01A6.7, K02B12.6, K02G10.5, K03A11.5, K07C11.7, K07D4.6, K08C9.6, K09B3.1, K09C8.8, let-23, lin-1, lin-24, lips-10, lir-1,
M110.8, M60.6, M88.3, mam-4, math-1, metl-13, mig-39, mltn-9, mnr-1, nas-3, ncam-1, ncr-1, ncx-1, ncx-2, nex-3, nhr-23, nlp-1, nspc-7, nssp-91, nta-1, oac-29, oac-40, oma-2, pdi-2, pho-13,
pho-8, pph-1, prdx-2, ptrg-1, R04B3.1, R04B3.3, R05D3.9, R07A4.4, R09A8.5, R10H1.1, rdy-2, rga-2, rhgf-2, rom-2, sago-1, scav-2, skpo-3, slc-9B.1, smex-1, spex-2, spia-1, spp-19, spp-24, srab-14, srb-15,
srd-49, sri-17, sri-57, srsx-14, srt-18, sul-3, sydn-1, sym-2, T01C8.2, T01D3.3, T04C12.11, T04G9.4, T06E4.5, T07F12.1, T08B1.4, T14B4.5, T20B6.2, T23F6.5, T25B2.1, T25B9.12, T26H5.14, T28F4.3, tbb-2, ttll-15, ttx-1,
twf-2, tyra-2, unc-130, unc-23, unc-6, vab-10, W03F9.11, W04H10.6, Y105E8B.9, Y113G7B.27, Y22D7AL.15, Y22D7AL.6, Y23H5B.3, Y38A10A.2, Y41G9A.10, Y41G9A.5, Y42G9A.2, Y42H9AR.2, Y47D9A.1, Y50E8A.1, Y55B1BL.1, Y57G11C.28, Y57G11C.31, Y58A7A.2, Y65A5A.1,
Y67D8C.9, Y75B8A.23, zfh-2, zipt-13, zipt-2.2, ZK563.2, ZK829.9, ztf-30

Genes expressed here: enriched, WBPaper00061340; WBPaper00065841 (59):
C15F1.2, lpr-5, bus-10, lpr-4, C06G1.1, lips-9, atf-8, mlt-8, spp-13, lgc-27, C01B10.11, ceh-30, paqr-3, F33A8.7, col-113, Y18H1A.9, Y32G9B.1, grl-12, dbd-7, lpr-6, C07E3.10, sym-1, col-14, F59F5.7, T16G1.2,
hpo-36, acs-3, M03F4.6, T19C3.2, ptr-15, M03E7.2, pqn-35, R03H10.2, oac-46, dyf-4, mltn-13, che-14, Y53F4B.27, C06E7.4, spi-1, col-97, C15C6.1, abch-1, F56B3.2, dpy-13, nsy-4, hhat-1, R102.11, C49H3.16, F32D8.7,
Y54F10AM.6, W06A11.1, B0403.5, H03E18.1, bus-24, abcx-1, lin-26, abu-12, lipl-6

Genes expressed here: enriched, WBPaper00065841 (257):
aagr-4, abu-13, acdh-6, acn-1, adt-1, agmo-1, atf-2, B0393.5, bed-3, bli-1, bli-2, bli-6, blmp-1, bus-4, bus-5, C02E7.6, C02E7.7, C02F4.4, C05D9.4, C08G9.2, C11H1.5, C11H1.9, C16B8.2, C18D11.1, C26B9.3,
C26F1.1, C30G12.4, C30H6.5, C34C12.6, C35A11.2, C35A5.11, C36B7.5, C39B5.5, C52G5.2, cdh-3, ceh-43, clec-180, col-10, col-104, col-105, col-107, col-109, col-110, col-111, col-115, col-117, col-12, col-120, col-125, col-13,
col-130, col-133, col-138, col-144, col-145, col-154, col-155, col-156, col-157, col-161, col-162, col-166, col-167, col-168, col-169, col-17, col-170, col-173, col-174, col-175, col-177, col-180, col-182, col-186, col-3,
col-33, col-34, col-38, col-41, col-48, col-49, col-58, col-60, col-61, col-63, col-65, col-68, col-69, col-71, col-73, col-77, col-79, col-88, col-89, col-90, col-91, cpg-22, cpg-23, cpg-7, cpn-2,
cut-2, cutl-17, cutl-20, cutl-21, cutl-24, cutl-28, cutl-29, cutl-4, cutl-8, cutl-9, dbd-13, dbd-14, dbd-15, dbd-19, dbd-3, dbd-5, dbd-8, dbd-9, dhs-16, dhs-5, dpy-31, dpy-4, dpy-5, E01G4.6, eat-20,
elf-1, F01D5.6, F01G10.10, F10D11.6, F15B9.8, F18E9.4, F33D4.6, F36H1.11, F36H9.5, F39D8.3, F41F3.3, F44E2.4, F46C8.8, F46G11.2, F53F1.4, F56D3.1, F57F5.3, F57G12.2, F58E6.13, fkb-4, fshr-1, gmap-3, grd-12, grd-16, grh-1,
grl-15, grl-16, grl-18, grl-5, grl-7, gtnt-16, H10E21.4, H23N18.5, H42K12.3, hil-7, hog-1, igcm-1, jud-4, K01D12.9, K02E11.10, K02G10.15, K03H9.3, K12G11.6, lact-8, let-653, lgc-21, lin-42, lips-3, lips-7, lon-3,
lon-8, lpr-7, ltd-1, mab-7, mam-5, mam-8, mboa-1, mlt-10, mlt-11, mlt-9, nas-13, nas-30, nas-38, nas-7, nlp-25, nlp-30, noah-2, phlp-2, phy-2, ptr-1, ptr-10, ptr-16, ptr-17, ptr-18, ptr-2,
pugs-4, R02E4.3, R05G9R.1, R07E3.6, R07E5.4, R08A2.5, R12E2.14, R12E2.15, R12E2.7, R74.2, ram-2, ram-5, rig-4, rol-1, rol-6, rol-8, sem-2, sqt-1, sqt-2, sqt-3, sru-27, subs-4, sups-1, suro-1, swt-5,
T01B7.13, T06A4.3, T06D8.10, T06G6.6, T13C2.2, T17H7.7, T19A5.3, T19B10.2, T21C9.9, tag-297, txdc-12.1, W02F12.8, W09G12.10, wrt-2, wrt-4, wrt-6, wrt-9, Y102A11A.5, Y105E8A.13, Y38H6A.5, Y45F10D.14, Y46G5A.29, Y47D7A.13, Y47D7A.15, Y48G8AL.12,
Y48G8AL.16, Y71G12B.25, ZK1025.3, ZK154.1, ZK180.5, ZK180.6, ZK84.1
